Organism: Homo sapiens
Source: miEAA, miRPathDB GO Biological process mature

microRNAs (1):
- hsa-miR-26a-5p

microRNA set: cellular response to corticosterone stimulus
